Organism: Macaca mulatta
Source: Gene Ontology annotations
Aspect: molecular function
Evidence codes: IEA electronic annotation

Genes annotated directly (1):
- SLC31A1 (solute carrier family 31 member 1): enables, IEA

GO term: silver ion transmembrane transporter activity
Enables the transfer of silver (Ag+) ions from one side of a membrane to the other.
Identifier: GO:0015080
Synonyms: silver transporter activity
Parent terms: is a transition metal ion transmembrane transporter activity
